Transcription factor: CHD4 (chromodomain helicase DNA binding protein 4) (part 1 of 2)
Species: Homo sapiens
Database: TFLink, small- and large-scale evidence

Targets (5806):
CEP57L1, PPP1R16B, XXYLT1, RHOF, ALKBH6, EPB41, ZNF555, ERLN, AKAP8L, TRMT44, SDR39U1, MFN1, HDLBP, ADORA2A, SLC16A1, BUB3, ULK4, CCDC69, VAV1, PPFIA4, ST6GALNAC1, TFEB, MKRN1, TFAP2A, DHCR24,
NDUFC2-KCTD14, CA13, SDAD1, TACC3, PGM3, ADD3, PCBD2, HIGD1C, NUMB, NEDD4L, FAM78A, RAP1GAP, TSACC, FHAD1, STRN3, FBRS, BCS1L, STK40, TPP2, CRELD1, NELFA, ANP32A, VPS28, DRAM2, ZNF747,
CRPPA, GNAO1, STAT3, C19orf84, TTYH2, SIRT6, ZNF441, CFAP298-TCP10L, PSMD5, CACNA1C, TBXA2R, RCOR3, CCDC42, PSENEN, PURB, ZNF280A, ZNF804A, ELOVL5, DEAF1, TNRC6B, PXMP2, HSPBP1, ZNF428, LRP3, ELAPOR1,
FKBP7, SETD9, SPTBN5, FN1, CERS2, OAT, FOXC2, HOOK1, SNIP1, CNOT12, POLR2E, ZNF721, OPTN, SEC14L1, PEX3, GYPC, CFAP210, SCAND3, FGGY, PLEKHH3, MAP2K1, NUF2, NUDT7, OTUD4, STK10,
COQ8B, DMXL1, DNAAF3, HOXC9, C16orf95, TFG, STYXL1, SETD5, FOSB, ABCG4, BMP8B, TNRC6C, DPF2, ARAP3, DNM2, BCL2L12, GDAP1, SPINT1, OPRL1, AHSA2P, COLGALT1, ZNF629, KAT7, ISG15, ATP5IF1,
MAP2K3, RSPH3, SLC17A9, COL12A1, RPAP2, FKBP9, CCDC187, MEIS2, IDH1, SPI1, LMBR1, ZZZ3, EARS2, PLIN2, C2orf92, SNX14, ADGRB2, FKBP8, DDX19A, TDG, CDC42SE2, TMEM160, CTDSPL, H2AC21, MACROD1,
ZNF296, EIF1B, TMEM134, ARRDC2, CNEP1R1, MXD4, ABCG2, MARCHF6, HCRTR1, ODF2, VMAC, ROM1, NOS3, RAD50, SYMPK, CASP2, RPL27, TRANK1, SLC13A3, LSM12, ASNSD1, PPIB, SLC25A32, SHISA4, GCC2,
ABAT, SMAP2, CLU, AKT2, HMGA1, POLR1G, FAM114A2, TP53I11, ASCC3, MRPL52, USP39, LMTK3, SEC13, HRCT1, YEATS2, SHF, TNFRSF1A, BICRA, POLR3G, WDR83, CNTROB, NOP2, ADPRHL1, PALM3, RUNDC3A,
RPL17, TMEM269, PPIL4, RARB, TNRC18, ABCB9, LINS1, IMMT, PARP1, TXNDC15, TDRD7, IARS1, CDNF, AGL, RBM5, TEX53, PHACTR2, CTTNBP2NL, IL17RC, ZNF546, MRPL24, MAMDC4, TUB, SMIM8, TBK1,
COPZ2, SNRNP27, TEFM, LMAN1L, APC2, NARS1, EHD2, DRC3, FKRP, ADAM8, MT1F, OR10H3, DDX55, ETV5, RNF185, DXO, ACSL3, VSIG10, KCNQ2, BEGAIN, B4GALT5, H3C1, SCN4B, LAMTOR1, RAPGEF6,
KDM4B, MARCHF10, RBM27, RNF133, TIMELESS, PDP1, MAN2A1, DKKL1, THAP12, LSG1, PSCA, CDH15, UCHL3, YWHAE, COX11, PSMB6, ACAT1, HAX1, CSNK1G1, UBE2Q2, ACOT9, PAFAH1B3, HOXB5, IP6K2, ACTA2,
PCLAF, IST1, SYT11, CDC25B, NCAM1, MEGF10, LBH, INHBE, UROD, ATP6V1E2, PRKD2, IMPDH1, DNAJC19, IKZF4, CD19, EXOC3L4, NR2F6, ATRN, CREB3L1, EMID1, ASB8, MUS81, POGLUT3, ELMO1, TIPE2,
GOLGA4, PANK4, PELI1, MON1A, SGK1, SMIM20, IGDCC4, WDR59, RAF1, KLHL12, FBXL6, SHOX2, SLC66A3, TLCD3A, TANK, ACAA2, HMOX2, SLC52A2, ILF2, NFYA, GJD3, DHTKD1, PCK2, TMEM263, SKI,
NUDT13, C19orf25, POLH, SEPTIN1, ZFP69B, AURKAIP1, LPIN1, SLC38A1, MRGBP, NECTIN2, UBE2S, PTGS1, ITPK1, MAP3K4, MED22, RASA4, PARS2, INTS9, CCDC3, TLE5, PSMB10, GRPEL2, ANXA2, NEDD9, DPCD,
PHYH, CCDC57, LIAT1, KIF22, ANO8, TBX18, LEAP2, FBXL19, FECH, HMBS, MAP4K4, KPNA6, PRCD, TBC1D2, DYNC2H1, CAPN2, CENPO, AMH, PPHLN1, OAS1, RBM41, NFKBIB, TMEM150B, RIN1, REXO4,
RERE, JMJD7, PBXIP1, RILPL2, PCCB, DGLUCY, ADRB3, CNOT4, GON4L, NQO2, PTBP1, CCDC82, PTK2, NGEF, ELP3, ABCF1, DLG4, DROSHA, DHX40, FBXL8, SLC2A1, KCNIP2, HSD17B14, RSL24D1, UAP1,
TMEM98, CTNNBL1, TTC6, EEF1AKMT1, TCFL5, SGSM2, WAPL, ARHGEF7, SAE1, CSTF3, NFIC, DUSP29, BHLHA15, S100A13, FSD1, GPHA2, SAP30BP, ABCA4, SKAP1, MRPS12, CSRP2, HBB, SRPK2, PDSS2, FSCN1,
CCNC, TRMT112, TBKBP1, DDX52, MYL12B, POLG, SPARC, DPY19L1, MRPL54, FBXO6, MYH9, ITPR1, ABCF2, MEF2A, FOXA3, RBBP5, BAK1, E2F4, MSH5, TOMM20, DAGLB, CALM1, ARFGAP2, SENP6, ABCA7,
FNBP1L, NCOA3, LSM8, EXOSC7, ASAP2, MIF, AP3S2, CLUL1, ADCK5, SLC29A3, SERPINF1, NRF1, CCDC9B, CD68, RHOBTB2, RBM45, TINAGL1, HSF4, MT-ND1, SP7, ARHGAP35, MYO7A, LRFN4, S100A2, DRG2,
PLOD1, POLR3E, CEP89, ABITRAM, RWDD1, CDC42EP4, MRPL58, BCAN, AK4, NANP, RGP1, CDK5RAP2, SHLD1, MACIR, GAS2L1, NADK2, RIN3, KIF17, ZNF775, CRYAB, ERN2, SETD1B, PPP1R12A, MANBAL, CCT4,
TP53BP2, MGRN1, USP4, RIF1, UBE2F, AURKC, VEPH1, WDR1, PLLP, CCDC78, TRPT1, SRXN1, SNX3, RBM12, ZC3H18, SELPLG, ANKRD27, B4GALT6, DYNC2I1, IMP4, MICALL2, NABP1, CEP97, RGS9BP, MARCHF7,
POC5, SUSD1, ATXN7L3, TEAD2, HMBOX1, PRR5-ARHGAP8, SYNGAP1, EFCAB13, NATD1, OPA1, APBB2, ACOT7, HAUS3, HILPDA, TSPAN12, ALG11, IDH3A, MAP4K1, PARP10, MAP9, SAXO2, METAP1D, EMC3, RTEL1, DECR2,
PDLIM1, C2orf42, SIGLEC6, NFKB2, FBXO31, CYP4F12, STOX1, GRM4, NCKAP1L, RPRD1B, NSUN7, ANKRD54, CASP3, LMO4, TMEM126A, TEX14, EXOSC2, CUL7, LRP4, SCPEP1, PRKAB2, CHMP3, BAG6, AKR7A2, RAB27A,
TRBV7-9, USH1G, TNIP2, ENO1, RFESD, TAF6L, UTP25, P2RX1, ORC6, TANGO2, COPS7B, SLC35E1, VGLL4, NOSTRIN, CMC2, NEK2, TEPSIN, MISO1, EMC8, ISG20L2, JAK2, RPA2, SOCS6, LRRC47, ZNF558,
MSH6, HEXIM1, C1orf122, MACO1, RNF122, PHF6, NDUFAF6, CDC42, ACBD3, KAT6A, MIER2, ANKRD13C-DT, ZRANB2, FNDC5, HAPLN2, MYBPC1, MEGF8, SACK1A, RAD51D, TRA2A, CASS4, MAPK8, MCCC1, PBLD, ATXN7L1,
KLHL21, LRRC8D, PDE4C, TRIR, FKTN, ARHGEF19, KRABD3, SLC4A10, FAT4, HNRNPL, TRIM23, CRADD, MRPL2, UBE2O, FANCD2, WHR1, SLC66A1, RPL27A, PRKDC, PDK2, PXT1, HBEGF, OLFM1, R3HDM2, SLC38A10,
KMT5C, RNF14, LDLRAD3, THRA, ADNP, PRMT3, NEDD1, TMEM50B, TAB1, ACCS, ZNF670, CLEC4M, NUP43, EFNB3, FZD2, CRHR2, TCAF1, RFX7, FXR2, RPRD1A, RNF20, UQCR11, KIF2C, CDC42BPA, TXNL1,
TRAF3IP2, FBL, UTP3, KDM8, SSPOP, TANGO6, BMP7, ERI2, ASNS, PRPSAP1, KIAA2012, KCNQ1, S100A1, INTS13, ACVR1C, TGDS, AGPAT3, ENOSF1, TTLL11, PEAK1, EZH2, SWSAP1, TEAD1, KIF13A, ZNF184,
ZMIZ1, P4HA3, SAPCD2, CARHSP1, APH1B, MEST, PDE6D, CCDC50, CUTA, STX1A, TP73, NFE2, AFMID, PRKAR1A, ZSWIM4, SERPINB6, SCUBE2, CP, RAVER2, REXO2, TUBB, CDC37, STAT1, TAF6, RBL2,
NT5M, MT-ND2, KNOP1, DHRS13, CENPS, UBIAD1, AKAP13, BRI3BP, RPS21, POU3F2, YWHAZ, SPAST, ERAL1, IFT81, C1GALT1, SIRT1, ZNF627, GNA11, LRG1, LCMT1, C4orf46, CHMP6, GMPR, RBM3, SRCIN1,
SLC38A9, ADSS1, GGA3, LRWD1, CFL1, GABARAPL1, EIF4A1, TXNRD2, DDX21, STAG1, TTC9B, CYLD, SERINC5, RAB5C, MAP1LC3B, MLEC, IGF2BP2, ZSWIM6, ARAP2, IFNAR2, MYOM3, PEX13, TRIM32, RAB11B, ABRAXAS2,
PDE4A, S100Z, CNKSR1, OGFRL1, TYMS, PACSIN3, RRP15, KANK2, IMPA1, CDR2L, AKIRIN2, LZTS2, MAP4K5, MBLAC1, SNRPB2, CFLAR, TRAM2, LMO7, UVRAG, CCDC28B, HADH, LASP1, NELFCD, SEL1L3, NAA80,
SWI5, TNFRSF4, SLC7A6, EPAS1, VSIG2, CEPT1, ENTPD8, TGFBR1, FAM168B, KPNB1, SUN1, RNF113A, NIPAL3, NSUN4, ARID2, EBPL, HNRNPA2B1, TOP6BL, HOXB7, MRPL14, OSBPL3, GPAT4, FAM229A, STAP2, SON,
POLD1, TIMM17A, ABCB10, DFFB, RPL3, MCTP1, EPS15, CRX, PDPK1, TMEM37, PNO1, THAP9, TCEA3, ZKSCAN1, JKAMP, GORAB, FADS2, MPND, ZNF572, FKBPL, CNGA4, GPX6, ST3GAL2, KMT2D, TMEM143,
SPTB, PRUNE1, CNTF, MTHFS, CCDC138, C4orf36, MAD1L1, CD81, CMTR2, PTEN, GSTZ1, TMEM167B, GCAT, HSD11B1L, APC, HES2, PPAN, ELP2, ILRUN, CDC45, SPATC1L, FGFR1OP2, RPL32, ZNF281, BMX,
DNAJB11, CLIP2, SNX1, ZC3H7A, DMTN, RNF115, PTGS2, CSRNP1, SLPI, THSD4, NUBP2, MGAT1, CD72, ANKS6, TAF11, DDX39B, FNDC11, FN3K, NPHS1, TCTN1, HLCS, MPHOSPH6, IWS1, VARS2, TMBIM6,
GPR157, YTHDF1, ADARB1, TFCP2, ABHD14B, HORMAD1, PIAS4, SUCLA2, FBXO15, ELF4, PLD3, PSMB7, BAIAP3, NELFE, GP6, NDUFV3, CD82, KRTAP2-3, CORO7-PAM16, UXT, ZMPSTE24, EDEM1, PARG, BMPR2, ECPAS,
CLDN6, MRPL42, WNT10A, PRRG2, TMEM65, ASPHD2, SEPSECS, NUDT22, TLR5, CCT7, PLS3, FAM8A1, EIF2D, TDH, MRPL15, FBXO9, FGD2, DDX11, NEK7, NUDCD3, EFNB1, MKNK2, COL10A1, SLC60A2, EEIG2,
NMNAT1, YWHAQ, RPS10-NUDT3, RNF166, JPH3, IGLV1-36, MBD6, SH3RF1, ESYT2, ZNF606, ACAA1, PLCG2, LOC441493, GTF2E1, ARF1, MED13, ANLN, RHEB, CLCN3, CCDC107, MAFF, CAPN5, SYT12, TAB2, CNGA1,
ARL15, CHD9, EIF5A, FRS3, GNPTAB, GIT2, NPRL2, SPINK2, CYBA, COLEC11, RANBP1, POMT2, SH3BP5L, ZEB2, A3GALT2, STEAP1B, DUS4L, RDH13, DNAJC14, ACKR2, PXDC1, MECP2, LY9, CKAP2, IQCH,
ERLIN2, TMTC4, NAP1L4, COX16, ACADVL, TMEM258, TIGD2, LYPLA2, GCG, HTATIP2, DDX23, SNAPC2, GPN3, NME6, PPP1R35, MED13L, POLL, ARHGAP5, BDH1, MAPRE2, AHSA1, ARHGAP6, TAF1C, FZD9, DYNLT2,
OMA1, MARCHF3, TMEM255B, KRT8, CERCAM, GTF3C1, DNAJC6, PHF21A, DDHD2, ARHGAP22, RPL37, AMBRA1, FERMT1, SLC30A10, KCNK1, DCTN2, RAPGEF1, GALNT5, MPO, HSPD1, SDHAF2, PLEKHM3, COX6B2, CRIPAK, TIPE1,
PHPT1, DIAPH1, VSTM2L, DYNLT2B, KLK2, TBC1D22A, ACADSB, TOMM7, PPP1R14B, MORC3, PPM1F, CRACR2B, TRIM9, SNX29, MXI1, RAB11FIP5, BFSP1, STX16, ZEB1, SLC29A2, MS4A2, NDUFC2, DNAJC8, PKN3, HTR6,
ANXA4, TMEM11, ATP5MC3, COL19A1, LLGL2, ZNF713, PPT1, EHHADH, PRKCH, KLF10, ANKHD1, METTL18, TATDN2, BTBD19, TP53TG5, WFIKKN1, FAM178B, AHDC1, ZBTB48, ADAMTS14, CSTB, TMEM14C, PARP6, NUCKS1, C3,
CLPTM1, DNAJC12, MRFAP1, KCTD3, ZMYND8, VRK1, SNRPC, YAE1, MYO5B, JSRP1, ATP13A1, GALNT11, RGS14, NRL, BRD4, PPP4R1, TMA16, RALA, UGCG, ECM1, PRKAB1, SLC25A22, TMEM218, NIBAN3, CEMIP,
SLC7A7, TRAPPC2L, GTSE1, CTPS1, MAF1, TRAPPC1, HSPA1A, SPMIP3, SCN8A, CKS1B, ATF5, PNPLA6, NUDC, TAFA2, CBX1, CASP6, CCDC27, DNASE2B, ESR1, ALAS1, VPS13D, PPIL2, UTS2B, MICAL3, SETX,
DNAAF5, UPK2, TEAD3, ABHD16A, MASP2, FLAD1, NACC2, LEPR, NIF3L1, MPRIP, RIPOR1, CLCF1, MEF2B, RHOQ, KRAS, PCBP4, C17orf113, ZNF783, FZD5, TFR2, ERBIN, METTL16, BSCL2, KLF16, RBM43,
USP15, HK2, ABCA3, SLC71A1, ZNF234, ASAP3, KLHDC2, SRGAP2, LGALS3BP, SLC38A7, ZNF467, TRMT11, SCG3, ARID1A, GTPBP4, PIP5KL1, RAB26, ITGAE, ATMIN, F2, KLC1, HMG20A, SEC31A, ZNF331, SERPING1,
DAXX, FBXL13, ATG4D, CLDN5, SAMD10, MOB3A, PHF1, BOD1L1, KRI1, ZBTB45, RNF41, BACH1, ARNT, PDCL, RNF167, ITGAV, HMGCL, ATP10D, RPUSD3, KIFBP, ZNF354A, KLHL36, PLA2R1, CELA2B, FAAP100,
MAN2C1, BUD13, TGS1, SLC5A6, CAPZB, PRMT5, SHOC1, FKBP1B, SLC25A16, SLC37A3, POLR1F, ISG20, MTCL2, TXNDC12, LGALS8, MRPS33, GNG7, TMEM151A, ZNF593, MAPRE3, DAG1, NAA25, FAM43A, C1orf198, LYPD3,
FCER2, ZNF395, GCHFR, SRC, AHNAK, DLL4, RABGAP1, TNFRSF12A, CHRDL2, MPPED2, C3orf18, PLEKHJ1, PRP4K, FANCA, PLEC, NCKAP5, ZNF641, RWDD2A, USP12, PFKM, SND1, STX12, SNX12, PAXIP1, PPP1R12B,
SNORC, GRB2, POP1, EGLN2, CSKMT, PPP1R10, RFC1, DNASE1, MAP3K20, LBR, CIC, TLK1, ZNF136, NEURL1B, COA8, TROAP, GRIA1, TBC1D5, PSORS1C1, CNOT9, MRAS, HNRNPD, DCHS1, MARF1, ICA1L,
CRYBB1, GSTO2, LDHD, SAMD8, FAM76A, COPS4, PTPRC, LGR6, PAQR7, GDPD3, PITPNM2, SYT7, CADPS2, AGPAT5, ZBTB8A, NSL1, TACC1, NEK3, RBL1, RHPN1, CSF1R, MELK, USP48, COQ10A, MRPS14,
ADCY6, DOCK11, ECHDC1, FAAP24, HGH1, IFT122, OBSL1, EML6, SMCHD1, AHCYL2, LZTR1, RRAGD, UCP3, RBIS, RNF8, ZNF766, UBE2E1, FERMT3, RPN1, GALNT7, OLFML2A, METTL23, NKD2, ELK4, RPS29,
ROPN1L, C1QTNF6, ATP6V0A1, CARD10, POLN, SPMIP8, PLA2G15, USP38, IZUMO4, HBQ1, AP4B1, UBAP2, PRICKLE3, MKI67, C11orf91, HYPK, WDR70, SOD2, EPHA6, AP2A2, CDK2AP1, RPS14, CIAO2B, C9orf50, IFT88,
ANKRD40, CDK12, NIPSNAP3B, ERC2, TATDN3, PKNOX1, RAD54L, CIB2, FHIP2B, MRPS22, ACTL6A, PPARGC1B, PIGU, ETV1, DENND1B, ATP6V0B, BEST1, KBTBD2, DNAJB6, SLC22A2, L3MBTL3, COX4I1, PPM1L, RPS6KA1, LRFN1,
SMIM29, SGCB, TSC22D1, PIGX, ORC2, MITD1, ZMYM6, ZBTB10, ANO10, COX6C, RPS8, S1PR4, COQ8A, PGGHG, DENND5B, DUS1L, APBA3, C1orf167, DLX1, SCNN1A, FCGRT, TNFRSF14, BCAT2, EMC7, DNAH11,
NUBP1, EDEM3, INPP5D, MLLT1, MRPL44, OPN3, ANKRD13D, AQP7, CPSF7, WDR19, RPS11, LRRC74B, SLC5A11, LBHD1, NEK6, CD300A, NCR3LG1, SLC9A1, PPP1CA, PPP1R37, TMEM9, MYB, ADAT2, ZDHHC7, REXO1,
MAPK6, HBP1, TIGD1, EIF4G1, NDST1, NUP98, TJP1, TOP1MT, ELF3, RUFY2, CD79A, HUS1, NPTX1, SLC48A1, TOM1L2, MTHFD2L, NR6A1, POMGNT1, TNS2, E2F2, ZHX1, NBPF1, CCM2, NCOA7, APOC4,
CHPF2, TBCE, PIH1D2, IQCE, MFAP3, SLC12A9, NCSTN, GSTP1, EEF1D, WDR33, FRY, FNBP4, MSH2, TM7SF3, STK32C, POLE, CD59, RNASEH2B, COX7A2L, LAPTM5, WWP1, NCAPG, PSMD4, HOXA4, NMRAL1,
PHF10, TRIM28, ERN1, TXNRD1, RFC4, PSMC3, VOPP1, TNS4, CPED1, TRIM59, PEF1, FRMD6, NUDT9, TUSC3, PACC1, CREBRF, NKTR, SYNPO, PPCDC, SDC1, KATNA1, SOX18, ASXL1, ZNF274, LRFN3,
HEXB, MSL1, NME1, LYPD6, HNRNPA1, TRBV5-6, MYBPC2, MAST2, DPY19L4, EFHD1, B3GNT2, CAPN7, NAALADL1, NES, DARS1, TMEM229B, PPP1R3E, DIAPH3, C17orf75, ARC, FCHO1, HIPK2, RRP8, TRPM4, WBP2,
SLC26A11, CRTC1, RAD52, NARF, MYADM, INO80B, TMEM68, TRMT1, FPR1, FXN, UBN2, NCLN, CENATAC, CFAP157, PIGBOS1, LPIN3, RNF212B, TPM4, NOSIP, PRMT7, GOLGA3, CYSRT1, SMIM14, AXIN2, IMP3,
AKTIP, NMT1, CASP8, MNT, SFT2D2, PPIL1, KLHL32, ERCC6, EIF4A3, C15orf61, HIKESHI, WDR7, NREP, SNUPN, PRKCD, ENGASE, TXNDC2, SUB1, KTN1, GASK1B, DSC2, DLX6, RARA, ZNF623, MRTFA,
SORBS1, B4GALT1, GPR21, GAB3, TMUB2, NR4A1, MAPK3, SACK1D, UBTD1, MPI, PLIN3, USP53, PCSK4, CATSPERZ, ADNP2, ENC1, MKNK1, ANKRD45, ABHD5, ALOX5, PEX14, PA2G4, HPRT1, ART5, SLC33A1,
ACTG1, TRAPPC14, CACNB1, SYNCRIP, SIVA1, ABI3, SEPTIN9, WDR11, HIRIP3, DCAF13, ADAP1, GLUL, GMNN, ERCC6L2, ZNF670-ZNF695, DRAM1, CD276, TMEM67, UIMC1, HMHB1, PPIL3, TMEM91, CPSF6, CACNB4, NAALADL2,
ECH1, AGPAT1, ZSCAN26, ARFIP1, FCHO2, CD300LB, ATP2B4, PLAT, RNF207, CIDEB, CCDC188, SDC3, CDIN1, MED4, TACO1, APAF1, ENSA, POU2F2, ALK, CBX2, TRIM4, MBD5, NUDT3, COPS5, SAMD13,
ENPP3, SVBP, DENND2D, AP2B1, MBLAC2, CCDC184, RYR2, HDAC3, SMIM7, TSPAN4, ALDH3B2, NDC80, METTL21A, STN1, SSMEM1, DYRK3, GRK7, TEX2, CLIC5, ACOX2, HDDC2, ARPC3, UBE2I, SLC7A6OS, MCOLN1,
SLC7A8, TRBV6-5, SPRYD7, CTC1, TNXB, SRD5A3, HSPB7, MAN2B2, METTL14, ATP6V0E2, SESN1, ANKRD13C, KBTBD8, CENPV, GUK1, HIF1AN, LTB4R2, CEP83, RHOG, EHMT1, SLC12A5, CMBL, CDC14A, RPS16, RBM4B,
MTFR1L, HK1, TJP3, PCID2, NGDN, RAB14, DHRS12, MEGF9, CARD14, ST6GALNAC6, LGALS13, PLEKHM2, GRHPR, DPH3, SLC25A33, KIF11, MRPL3, CBLL1, GPR161, PFDN5, DIXDC1, ALPL, VPS51, FUBP1, ZNF319,
LST1, PDIA4, CAD, GP1BB, BAIAP2L2, FBXO48, SLC26A6, MTMR9, INTS3, GFI1B, BICDL2, TM2D1, EIF2B5, EHBP1, CDK8, ZNF275, OGFOD3, APOE, PMPCA, SLC16A3, ARSD, CDKL3, ABCA10, RAB30, FOSL1,
GSDMA, KDM3A, SF1, TSLIG3C, CCT8, TCHP, SAMD14, KATNIP, TPK1, LONP2, SLC25A18, DNAJB1, MRPS7, TMEM41A, RELT, TMEM109, BBS1, NEIL1, ZNF391, ADI1, HBS1L, PPP1R3D, RESF1, RHOD, GATAD2A,
VPS29, ZNF500, CACTIN, PPARG, MIPOL1, NDUFV2, MOB1B, NCBP3, MTA2, C3orf38, PANO1, ZNF785, C3orf86P, NTRK1, TLE2, CSAD, BLVRB, RPL10A, PLCXD1, ITPKC, CEP295NL, TRIM41, GAMT, IP6K3, MOCS2,
FST, S100A16, LTBP4, USP21, RAB5A, KRT40, ZSCAN31, SLC25A25, ZNF730, ARHGEF12, CTTNBP2, ZDHHC5, AZI2, RBAK-RBAKDN, CBR3, TNK2, MZT2A, SYNC, NIPA1, SUPT5H, ISYNA1, SLC20A1, SMARCD1, QARS1, BAG5,
MCM2, PSMB2, PTPN3, NTAN1, NPC2, SAXO6, GARRE1, ARMC1, GPR146, CLCNKA, ATP5MF-PTCD1, SLC2A4RG, SUGT1, AMOTL1, ATP5MF, SLC22A13, PDC, ZAP70, RHPN2, RAD1, MCRIP1, MTRR, ELANE, ALX4, MYO19,
ADAMTS4, TREX2, UBR4, TSKU, MOB4, PSMB9, MOV10, ANKLE1, ESCO1, FLNA, CHST12, TONSL, TGIF2, ITSN1, CYFIP1, GPR176, RAB29, FOXA1, ATE1, LATS1, CCT6A, ABHD14A-ACY1, RBBP8, SMLR1, RPS24,
ZFP69, PHACTR4, SIN3A, GNB1L, ZNF181, ZDHHC6, ZDHHC14, RFFL, PUM1, SSBP1, RNF168, MAN2B1, LRRC40, STIM1, GTPBP10, RFXANK, SUSD6, KXD1, CACNA2D4, WASHC5, TUFM, ABHD8, GPR31, NHP2, CDCA7L,
ST8SIA6, TPRA1, ZNF408, PPL, ACAP2, DEPDC7, ZNF703, ETFBKMT, SSB, MFAP3L, IPO13, NBEAL2, CARS2, CEP164, SPAG4, ARL8A, TXLNA, GEMIN6, MAP4K2, NDUFS2, DAND5, SUN2, ALG9, SRPK1, NOP10,
CWF19L2, INTS5, AOPEP, NOL10, NEFM, UBA1, KIF9, TMEM131, STAT5A, MED20, RNF170, POFUT4, MIB2, FAM110A, ARF5, ADD2, TESK1, GSTK1, AMN1, SAFB, TBC1D10A, SERF2, ZNF580, CBX3, PROCR,
OARD1, SGTA, SEC31B, RPL41, SLC25A3, TRIM25, ASGR1, RELB, TRPV4, WDR24, RPL22, MAPK13, DSG2, CDC25C, GNA12, NUMA1, CFAP298, KYAT1, TNFRSF25, TIMM23B, DSTN, MAN1C1, CNN2, DLG5, ERMAP,
APOBR, OTOP2, NEMP2, MBOAT1, ZNF398, CABYR, GCNT2, CCNP, CANX, CLASRP, RNASEH1, TTLL9, CALU, DNAJC1, DENR, TMEM200B, BICRAL, AAMDC, TMCO2, ATP5MC2, HECA, FANCI, CEP290, SPSB1, MTSS2,
FAF2, DIDO1, RPS6KC1, PLD6, FNDC3A, NR1H3, ARHGAP26, WNT1, MAT2A, SNAP47, PRTN3, MTX1, UBXN8, DDR1, EIF4E, ATP8B4, ABHD12, CFAP418, SNRPD1, CD22, YPEL4, COL9A2, CALB2, RUNX1, ACOT13,
IDNK, NME2, NHEJ1, MIEF2, CDC23, NBL1, ZMAT5, DAAM1, SELENOS, CNOT10, WNT4, RASGRP4, TCF25, PRELID2, SSBP4, TBXAS1, RAB3A, SMYD2, QPCTL, MRPL30, PPP5C, SFXN2, IL10RB, ADAT3, HEBP2,
TMSB10, ATR, PAAF1, PATL1, HYKK, SGK3, GREB1, STYK1, DCP1A, ZNHIT6, TLCD2, THRB, OAS3, XPO5, FGF11, AMT, STK17B, ECSIT, NICN1, GET4, NACC1, SUPV3L1, DENND6A, TCEANC2, GPX2,
HGFAC, TMEM190, ARL14EP, ZNF83, RFC2, MRPS34, FBLN2, RPL38, SH3RF2, PALS2, NIBAN2, TMBIM1, LAMTOR4, DOC2A, KRTAP2-4, DENND1A, SVIL, AKAP1, PPP1R7, IGSF5, MAGEA10, PRMT6, GDPGP1, PPP2R2A, TNIP1,
PDGFRB, GSN, DMPK, LHFPL4, SLC39A14, AJUBA, AIRIM, PPP1R1C, LPP, GID8, AP1G1, NDUFA11, ACP2, AP4S1, MPLKIP, PLEKHO2, UBE2L3, AFF1, ELN, WNT7A, KRT15, FOXO3, WDR76, NFU1, SNRPD2,
ZCWPW2, REEP5, FAABTP, IGFBP7, SYT3, DIO1, DIS3, CDYL, PHAF1, SRSF7, HECTD1, AGBL5, GPX5, CRISP1, ADIPOR1, SLC22A31, CCNB2, UBOX5, MIDN, BCOR, MYO18B, SH2D3C, MRPS27, NSMCE1, GPX3,
CTNND1, KCTD14, ESPN, METTL13, RTN2, RAB2B, GMPS, NMD3, UBR1, RRAGC, PLEKHH1, KANK4, PPP2R5A, PURA, ZNF227, PNKP, ACTN2, NAE1, BMI1, CCDC18, SLC31A1, FIBCD1, IQGAP1, MIGA2, DNPEP,
DPM2, TRERF1, TSEN34, MOB3C, BCL9L, SLC67A2, FAM32A, GNE, TMEM265, RNF183, SCARF2, DDX20, DDX10, PDE3B, POLR2H, SHANK1, TBC1D31, SPC24, MYO1D, STC2, PDXP, RAP2C, MRGPRE, NNMT, NAXE,
PYCR2, RGS5, FSTL3, NUCB2, CENPS-CORT, GCGR, RAD9A, ZNF581, METTL8, LITAF, ZNF619, TTC33, ATP1B1, ARTN, CREB3, NUB1, RAI14, INSIG2, CARD8, ABT1, SLC25A21, TUBA1C, LILRB3, EED, DONSON,
RAC3, RAPGEF4, AKT1S1, VTI1A, PLAGL2, PDCD10, ZWILCH, WSCD2, RNF40, RTTN, PPM1E, CCDC40, KCNT1, RMDN1, GGCX, ZFAND2A, SHISA5, VPS72, HIRA, TTC39A, PASK, RINL, NOL9, POLQ, SLC25A45,
CD33, THAP7, WDR91, CPSF1, CBFA2T2, TBC1D9B, NEURL4, SMPD3, CRLF3, ARMC12, SLC39A9, CIZ1, GSAP, GVQW3, CCDC97, ATXN2L, FLII, ASTN2, RNF34, CTSS, MNMIP1, SLC25A39, EFCAB8, C6orf136, ALDH4A1,
ANKRD31, CHRNA3, ATG5, MIS18BP1, TRMT61A, DAPK3, DCAF17, AVPI1, RAC2, CFAP45, PIK3CB, AIP, CFAP141, DNAJB5, CCZ1B, CERT1, KCNIP3, DNAJC27, HNRNPR, KCNH3, AFG1L, GHRH, ZNF561, DCPS, PLEKHG2,
NDUFAB1, NVL, HERPUD2, UBE2J2, SLC39A11, RAB5B, CEP350, FBXO24, GRAMD4, GFOD1, MYO15B, RGCC, ZMAT2, S100PBP, IFFO2, KIF5A, IGLV1-47, PLS1, CDHR3, PDGFRA, ISCA1, PIGV, SYTL1, SLC26A10P, TNFAIP2,
SMC1B, OGFOD2, DNMT3B, MYLK3, KPNA7, NR1H2, MSL2, KCTD18, ZNF20, PRLHR, RASSF1, SPEN, UVSSA, RIBC2, SEPTIN5, STX16-NPEPL1, PXMP4, USP35, CPT1C, PLPPR3, PPARA, PAQR3, TOE1, NUP188, DGKZ,
RWDD2B, NAT14, RC3H1, RPRD2, ANGPT1, FLT4, NR3C1, DCAF6, MRI1, ZNF804B, TAGLN2, MAPKAP1, PTMA, TRNAU1AP, PEAK3, ARHGAP45, MYORG, WDR36, SERPIND1, LEO1, SLC38A2, PALM, DPH1, VCAM1, UBQLN1,
ERCC2, AKAP17A, PCYT1A, CLASP1, TADA3, TBC1D1, GTF2IRD2B, PLXND1, KRIT1, HSP90AB1, OPLAH, MCCC2, MATCAP2, ARHGAP4, LCN2, BPNT1, SPN, ANKRD33, PLEKHB1, GTPBP3, F12, PUF60, ASB5, C17orf100, RAP1B,
C9, FAM161A, ARPC1B, IGLJ5, ZNF197, NMT2, DHPS, NFASC, LRRC37A3, CD164, RMI2, TMEM54, TMEM213, ZDHHC3, PRPF38A, NSD3, STARD4, ACY1, FLVCR1, VSTM5, GAK, SLC11A2, ROBO4, COL9A3, BCL2L15,
COPE, FZR1, BAD, DBNDD2, RND2, AGO3, ARHGEF4, DDX42, DAB1, COPB2, JPT1, RITA1, MKRN2, SNU13, SART3, CRAT, PTPRA, VAMP8, GAPVD1, APOC2, COL26A1, TBC1D16, ZSWIM9, GXYLT1, BRF2,
RAG1, FLT3LG, RBM39, LGI4, RASSF4, ASH2L, MRPL27, TPCN2, MFGE8, CHMP1A, IRAG1, CNTNAP2, MSRB1, GALK2, NUP205, TMPPE, ARL3, STPG1, CARD9, KCTD2, ZC3H7B, MMP28, ITGB1, GRSF1, CTDSP2,
PRR5, KIAA0319L, BASP1, HRAS, JDP2, IFI16, U2SURP, PPIG, SLC2A12, ANAPC5, EIF3D, CISD1, AP4E1, TCP1, MYDGF, CAPG, ACTR3C, IQGAP3, RPS18, LUC7L3, PDZK1IP1, ANKRD24, UBE2J1, RENBP, TECPR2,
MDM2, HOOK2, NRCAM, CAPN1, CUL9, RABGEF1, AARSD1, BCAS2, ABHD3, PPFIA1, STRN4, SMIM15, BAZ2B, TLK2, TK1, UBXN1, TOR1A, IGLV4-60, APLNR, MATN1, DCUN1D3, SAFB2, SNAI1, PCGF6, ZNF324,
ALYREF, CDA, RNASE4, CUX1, FNDC4, ROCK2, AGPAT4, LOC730098, SENP5, MIER3, SH2D3A, C6orf118, ATP5PB, GTF3C2, MARCHF2, PDK1, FOXO4, SENP1, SHCBP1, COL18A1, FAM221B, SMPD1, EXOC3L2, GPC5, PPFIBP1,
BZW1, TMEM238, PANK2, KLK1, CBX7, UBR5, PLSCR2, ASF1B, HMGXB3, TK2, IL32, GDPD5, FOXS1, CPSF3, BROX, TFAM, INO80B-WBP1, INPPL1, ACTN3, PTCD1, ZBTB7B, SLC17A3, KIZ, SMURF1, DENND2B,
UBXN4, HASPIN, MARK4, SH2D6, DOCK2, CEP68, CEBPG, OAF, NKIRAS1, RTL10, CHCHD10, FBXW7, RASGEF1A, DHX15, SAMSN1, DOP1A, PPEF1, SPATA31G1, MARS1, MAP2K2, ELOC, SLC23A2, RSRP1, MICU1, FUS,
TBC1D17, PGAP6, PKD1L2, NUDT21, RNF114, CLOCK, ERAP2, TTC4, ARID1B, FPGS, UBFD1, BRD3OS, SLC4A2, RNF126, SIRT3, ATF2, YTHDF2, MTLN, TMEM220, CTBP2, TENT2, RBM42, TAOK2, TRAV16, ZNF652,
AHCYL1, SLC26A3, NECAP1, MRPL35, HYAL1, IL1RN, SLC45A4, ZNF326, TNPO2, CARINH, KISS1R, BRSK1, ZNF692, PHLDA2, MME, PAXX, RPL4, SSUH2, EPHB6, ADM2, CNIH4, TSPOAP1, IFT56, BAZ2A, ZNF221,
RNF157, SCP2, TMEM18, ZNF335, RPL36, SS18, EHBP1L1, TCP11L1, SF3B1, RIMKLB, YPEL3, SLC30A2, GSR, GTPBP2, ITFG1, TXNDC5, TRIB1, SPATA2, LETM2, DCAF10, GAA, ENO3, HYI, ACTR1B, FIBP,
ZCCHC9, GDF15, CNOT2, AZIN1, PISD, FBXO38, ANXA13, PGBD1, MICALL1, CSTPP1, GALNT2, MPPE1, VRK3, DDX3X, SPON2, ELMOD3, ARFRP1, GSDME, DOHH, YPEL5, MTFP1, CYB561, NLRX1, ZNF443, NFIL3,
SPSB2, ARPC5, RAB9A, STXBP2, SART1, ADCY3, SLC35A1, TCF12, FRYL, STK25, RCN3, TTC21B, TRIM17, GRINA, G6PC2, DCTN1, GOLGA2, ASTE1, EPS8L2, GMIP, KIFC2, CNPY4, MCM4, COLQ, IFT57,
TSLIG1, ATP11A, CHRAC1, AAR2, VWA7, RABGAP1L, SYT5, ASB1, NIT2, TDP2, EIF4G2, MTO1, SECTM1, PGC, GNA13, DDX59, ANP32E, NEIL2, YIPF1, KLHDC1, PTER, ZBTB40, ZSCAN21, UQCC3, MAP3K8,
KIAA2013, MIMS2, DOK7, TBX3, ESF1, SMAD3, RRBP1, RPS6, RAB5IF, RNH1, FBXO27, IER3, NUP214, TGIF2-RAB5IF, LDLRAD4, ATP5MC1, KRT19, SUGCT, NAA60, BBLN, TRIB2, TMEM107, ARHGEF2, IQANK1, ARHGEF28,
DLST, PAN2, CAGE1, CHRD, NAPEPLD, USP20, JMJD6, SESTD1, NBPF3, DNAJC28, STMN1, TIAL1, CA9, FGF22, GPRC5C, PCMT1, CIMAP3, MADCAM1, PI4KA, TNFRSF1B, CDKN2C, MRPL55, ARL6IP5, VIRMA, SH2D7,
EIF4ENIF1, SLC67A1, VARS1, CSNK1G2, GLS, SLAIN2, ARHGAP17, SLC29A1, PTPN18, PREB, ALDH2, PACSIN1, FLI1, VASH2, GALK1, ZNF3, CCDC163, KASH5, ZDHHC12, DGKH, TXNDC9, TGFBR3, PTGFRN, HNRNPCL2, RBMS3,
FAM20B, RCC1L, PPP2R1B, ARPC4, TCERG1, PNPLA1, TTF2, SNX11, PHKB, POLR1D, ANKS1A, ETFDH, LIFR, GAREM2, IGFLR1, PEX26, TPM3, CPEB4, ZNF367, RELCH, ETV2, ITGA5, HABP4, IBA57, BORCS8,
NECAP2, SDSL, CAMK2G, ZNF516, TTC23L, KIAA1671, OR6C1, PUM2, SMU1, SLC35E3, RIMS3, OR6F1, THEMIS2, PPP1R27, SPRY1, EIF4E3, SBDS, KREMEN1, EMSY, BSG, GAN, RBMS1, NOP14, BAALC, FYCO1
